# intrahepatic cholestasis

Organism: Mus musculus
Source: Mouse Genome Informatics, Mammalian Phenotype annotations of single-gene genotypes

impairment of bile flow due to injury to the hepatocytes, bile canaliculi, or the intrahepatic bile ducts

Genes whose perturbation gives this phenotype (5):
- Ada (adenosine deaminase): Ada<tm1Vlr>/Ada<tm1Vlr> PMID:7670465
- Sik3 (SIK family kinase 3): Sik3<tm1Htake>/Sik3<tm1Htake> PMID:22662228
- Abcb11 (ATP-binding cassette, sub-family B member 11): Abcb11<tm1Wng>/Abcb11<tm1Wng> PMID:11172067
- Atxn2 (ataxin 2): Atxn2<tm1Plt>/Atxn2<tm1Plt> PMID:16293225
- Abcb4 (ATP-binding cassette, sub-family B member 4): Abcb4<tm1Bor>/Abcb4<tm1Bor> PMID:8106172; Abcb4<tm1Bor>/Abcb4<tm1Bor> PMID:21292027; Abcb4<tm1Bor>/Abcb4<tm1Bor> PMID:14752830

Identifier: MP:0005415
Synonyms: intrahepatic bile duct obstruction; intrahepatic bile stasis; intrahepatic biliary stasis
Parent terms: is a abnormal liver physiology; is a cholestasis
